GO term: regulation of cell cycle
Species: Xenopus laevis
Database: Gene Ontology annotations
Description: Any process that modulates the rate or extent of progression through the cell cycle.
Identifier: GO:0051726
Synonyms: cell cycle modulation; cell cycle regulation; control of cell cycle progression; modulation of cell cycle progression; regulation of cell cycle progression; regulation of progression through cell cycle
Parent terms: is a regulation of cellular process
Regulates: regulates cell cycle
Child terms with annotated genes: regulation of mitotic cell cycle (79); regulation of cell cycle process (136); negative regulation of cell cycle (88); positive regulation of cell cycle (29); regulation of meiotic cell cycle (9)
Aspect: biological process
Evidence codes: IDA direct assay; IEA electronic annotation; IMP mutant phenotype; ISS sequence or structural similarity

Genes annotated directly (6):
- fbxo5.S (F-box protein 5 S homeolog): acts upstream of or within, IDA PMID:15314241
- id3.L (inhibitor of DNA binding 3, HLH protein L homeolog): acts upstream of or within, IMP PMID:15769946
- pak3.L (p21 protein (Cdc42/Rac)-activated kinase 3 L homeolog): acts upstream of or within, IDA PMID:12456650
- pclaf.S (PCNA clamp associated factor S homeolog): acts upstream of or within, IEA; ISS
- phactr4.L (phosphatase and actin regulator 4 L homeolog): acts upstream of or within, ISS; IEA
- phactr4.S (phosphatase and actin regulator 4 S homeolog): acts upstream of or within, ISS; IEA

Genes annotated directly: acts upstream of or within, IEA (43):
- abl1.S (ABL proto-oncogene 1, non-receptor tyrosine kinase S homeolog)
- cables1.L (Cdk5 and Abl enzyme substrate 1 L homeolog)
- cables1.S (Cdk5 and Abl enzyme substrate 1 S homeolog)
- cables2.L (Cdk5 and Abl enzyme substrate 2 L homeolog)
- cdk10.L (cyclin-dependent kinase 10 L homeolog)
- cdkn1a.L (cyclin-dependent kinase inhibitor 1A L homeolog)
- cdkn1a.S (cyclin-dependent kinase inhibitor 1A S homeolog)
- cdkn1b.S (cyclin-dependent kinase inhibitor 1B (p27, Kip1) S homeolog)
- cdknx.L (cyclin-dependent kinase inhibitor xic1 L homeolog)
- dot1l.L (DOT1-like histone H3K79 methyltransferase L homeolog)
- dot1l.S (DOT1-like histone H3K79 methyltransferase S homeolog)
- gadd45a.L (growth arrest and DNA damage inducible alpha L homeolog)
- gadd45a.S (growth arrest and DNA damage inducible alpha S homeolog)
- gadd45b.L (growth arrest and DNA damage inducible beta L homeolog)
- gadd45b.S (growth arrest and DNA damage inducible beta S homeolog)
- gadd45g.L (growth arrest and DNA damage inducible gamma L homeolog)
- gadd45g.S (growth arrest and DNA damage inducible gamma S homeolog)
- gas1.L (growth arrest specific 1 L homeolog)
- gas1.S (growth arrest specific 1 S homeolog)
- kat14.L (lysine acetyltransferase 14 L homeolog)
- mdm2.L (MDM2 proto-oncogene L homeolog)
- mdm2.S (MDM2 proto-oncogene S homeolog)
- mdm4.S (MDM4, p53 regulator S homeolog)
- pclaf.L (PCNA clamp associated factor L homeolog)
- ppm1g.L (protein phosphatase, Mg2+/Mn2+ dependent 1G L homeolog)
- ppm1g.S (protein phosphatase, Mg2+/Mn2+ dependent 1G S homeolog)
- pten.L (phosphatase and tensin homolog L homeolog)
- pten.S (phosphatase and tensin homolog S homeolog)
- rab11fip4.S (RAB11 family interacting protein 4 (class II) S homeolog)
- rb1.S (retinoblastoma 1 S homeolog)
- rbl1.L (retinoblastoma-like 1 L homeolog)
- rbl1.S (retinoblastoma-like 1 S homeolog)
- rbl2.L (retinoblastoma-like 2 L homeolog)
- rgcc.L (regulator of cell cycle L homeolog)
- rgcc.S (regulator of cell cycle S homeolog)
- tada2a.L (transcriptional adaptor 2A L homeolog)
- tfdp1.L (transcription factor Dp-1 L homeolog)
- tfdp1.S (transcription factor Dp-1 S homeolog)
- tfdp2.S (transcription factor Dp-2 S homeolog)
- usp16.L (ubiquitin specific peptidase 16 L homeolog)
- yeats2.L (YEATS domain containing 2 L homeolog)
- zzz3.L (zinc finger, ZZ-type containing 3 L homeolog)
- zzz3.S (zinc finger, ZZ-type containing 3 S homeolog)

Genes annotated directly: acts upstream of or within, ISS (10):
- bap1.L (BRCA1 associated deubiquitinase 1 L homeolog)
- bop1.L (BOP1 ribosomal biogenesis factor L homeolog)
- bop1.S (BOP1 ribosomal biogenesis factor S homeolog)
- dtl.L (denticleless E3 ubiquitin protein ligase homolog L homeolog)
- dtl.S (denticleless E3 ubiquitin protein ligase homolog S homeolog)
- fbxo5.L (F-box protein 5 L homeolog)
- id3.S (inhibitor of DNA binding 3, HLH protein S homeolog)
- pes1.S (pescadillo ribosomal biogenesis factor 1 S homeolog)
- znf703.L (zinc finger protein 703 L homeolog)
- znf703.S (zinc finger protein 703 S homeolog)

Further genes annotated to more specific terms (148):
klhl13.S, gnai1.S, ticrr.L, topbp1.L, cdc25b.L, cep120.L, stil.L, knstrn.L, cspp1.L, atr.L, fbxo43.S, cdc25b.S, brinp3.S, chfr.L, rad9a.L, prkdc.L, tipin.L, anapc4.L, brinp3.L, mcidas.S, atrip.S, spdyc.S, babam1.L, abraxas1.S, rad17.L,
wee1.S, chmp4c.L, spice1.L, zfp36l2.S, smc5.S, cdc25c.S, chek1.L, aurkb.L, pin1.L, app.L, rrm1.L, taok2.L, cdc7.L, fem1b.L, klhl21.L, birc6.S, babam2.L, clspn.S, rhno1.S, mad2l1.L, dusp1.S, taok1.L, rad9b.L, klhl13.L, myo19.S,
prmt2.L, brinp1.S, tpx2.S, anapc15.L, fbxo43.L, hus1.L, tpr.S, becn1.L, zw10.L, htr1a.L, ccnd1.L, ccp110.S, dph2.L, spdyc.L, zfp36l2.L, ints13.S, nsmce2.L, ccp110.L, birc6.L, znf207.S, pkmyt1.S, ankrd53.L, nudt16.L, pin1.S, ndc80.S,
rad1.L, rock2.L, rock2.S, cdkn2d.L, e4f1.L, brinp1.L, spdl1.L, cdc25c.L, zwilch.S, dcun1d3.L, e4f1.S, XB5832479.L, wapl.L, rpa2.L, cdc25a.L, nabp2.S, tpx2.L, plk1.S, mad1l1.L, donson.L, ccnf.L, ppp1r13b.L, cdc25a.S, nabp2.L, dna2.S,
eif2ak4.L, dctn1.L, apc.L, ect2.L, mad2l2.S, ticrr.S, cul3.S, aurkb.S, cul3.L, dusp1.L, tipin.S, cenpe.L, nbn.L, mad2l1.S, spag5.L, saxo6.L, fbxo31.S, ttk.S, XB5832479.S, brinp2.L, wapl.S, bub1b.L, poc5.L, chordc1.S, cdkn2d.S,
brinp2.S, rpa2.S, prmt5.S, bub1.L, plk4.L, atrip.L, chek1.S, pik3c3.L, bora.S, brcc3.L, taok1.S, fbxo31.L, atm.L, kntc1.L, wee2.S, ppp2r2d.S, hormad1.S, spdl1.S, taok3.L, wee1.L, ect2.S, wee2.L, cep63.L
